# regulation of defecation

Organism: Gallus gallus
Source: Gene Ontology annotations
Aspect: biological process
Evidence codes: IEA electronic annotation

Any process that modulates the frequency, rate or extent of defecation.

Genes annotated directly (2):
- DRD2 (dopamine receptor D2): involved in, IEA
- GHSR (growth hormone secretagogue receptor): involved in, IEA

Identifier: GO:2000292
Parent terms: is a regulation of digestive system process; is a regulation of excretion
Regulates: regulates defecation
